# polyhydramnios

Organism: Xenopus laevis
Source: Alliance of Genome Resources disease annotations
Evidence codes: IEA electronic annotation

A placenta disease that is characterized by an excess of amniotic fluid in the amniotic sac.

Associated genes (2):
- lnpep.S (leucyl/cystinyl aminopeptidase S homeolog): marker via orthology, IEA based on LNPEP (Hsa)
- lnpep.L (leucyl/cystinyl aminopeptidase L homeolog): marker via orthology, IEA based on LNPEP (Hsa)

Further genes annotated to more specific terms (2):
strada.L, strada.S

Identifier: DOID:8488
Synonyms: hydramnios
Parent terms: is a placenta disease
Child terms with annotated genes: polyhydramnios, megalencephaly, and symptomatic epilepsy (2)
